microRNA: hsa-miR-423-5p (part 1 of 3)
Species: Homo sapiens
Database: DIANA-TarBase v9

Targets supported by CLASH (6):
- CEACAM6 (CEA cell adhesion molecule 6)
- HOXA7 (homeobox A7)
- PPIA (peptidylprolyl isomerase A)
- RABAC1 (Rab acceptor 1)
- RPS10 (ribosomal protein S10)
- TSPYL6 (TSPY like 6)

Targets supported by CLASH, Chimeric fragments, HITS-CLIP, PAR-CLIP (1):
GGA3

Targets supported by CLASH, HITS-CLIP (1):
- PRPF38B (pre-mRNA processing factor 38B)

Targets supported by CLASH, HITS-CLIP, PAR-CLIP (5):
DDX21, DIP2A, GLUL, NHERF1, SF3B3

Targets supported by CLASH, HITS-CLIP, PAR-CLIP, qCLASH (5):
MT-ND5 MT-ATP6 MT-CO1 ATP6V1E1 NOS1AP

Targets supported by CLASH, PAR-CLIP (3):
- H1-2 (H1.2 linker histone, cluster member)
- NDE1 (nudE neurodevelopment protein 1)
- TPGS2 (tubulin polyglutamylase complex subunit 2)

Targets supported by Chimeric fragments (3):
NDUFAF2, FKRP, POP4

Targets supported by Chimeric fragments, HITS-CLIP (4):
SMOC1, RPRM, PDCD10, CDK17

Targets supported by Chimeric fragments, HITS-CLIP, PAR-CLIP (44):
PEDS1-UBE2V1, ZBTB21, ABCC5, ZBTB37, GRAMD1A, NKRF, DCP1A, CCNT1, CDC42BPB, ADIPOR1, TBC1D4, DIAPH1, GPS1, RO60, YRDC, PIP5K1A, SPATA2, STAU1, NCOA2, RHOA, IVNS1ABP, IER5, PSMB3, LCOR, CSE1L,
ZNF608, REXO1, FOXO3, LASP1, TFDP1, HNRNPF, SESN2, PSME3IP1, SPDL1, KIF3B, ZNF703, ASXL1, UBN2, UBE2O, CSTB, SRRT, STK24, LRRC47, PKM

Targets supported by Chimeric fragments, HITS-CLIP, PAR-CLIP, qCLASH (4):
- KIF23 (kinesin family member 23)
- NFIC (nuclear factor I C)
- RAVER1 (ribonucleoprotein, PTB binding 1)
- RPL13A (ribosomal protein L13a)

Targets supported by Chimeric fragments, PAR-CLIP (9):
- FDX1 (ferredoxin 1)
- TP73 (tumor protein p73)
- TEX261 (testis expressed 261)
- HINT1 (histidine triad nucleotide binding protein 1)
- GINS1 (GINS complex subunit 1)
- RBBP4 (RB binding protein 4, chromatin remodeling factor)
- MED26 (mediator complex subunit 26)
- TXNRD1 (thioredoxin reductase 1)
- UBB (ubiquitin B)

Targets supported by Chimeric fragments, PAR-CLIP, qCLASH (1):
CEBPB

Targets supported by HITS-CLIP (3017):
APOB, RAN, IQSEC3, ZNF880, LIPA, FXYD7, ZNF521, CCDC93, CDH4, CBX1, MEIS1, PKNOX2, PGAP1, TM9SF1, TMC7, ENSG00000285645, TAGAP, WNT2B, UNC13C, CDS1, B4GAT1, LMLN, PCDH11X, RNF39, TMEM50A,
TTC39C, DNAJB5, ZDHHC14, MLPH, ANGPT2, DNAJC11, KCNJ8, SEPT5-GP1BB, C1orf74, CD200R1, ANKRD26, SMIM17, ADAM9, RTL8B, DAP, KCNN1, RBFOX1, COG5, CSTF2T, TUBB4A, ARMCX5, CCDC125, RNF115, CACNG7, ENSG00000262730,
PLEKHA8, BDH1, RPAP2, KCNS2, NLRC3, MRPL57, ODAD2, DLGAP5, GPM6B, RASIP1, NFS1, NEXN, PTPRD, MECR, STXBP5, GRIN2B, AP4B1, PACSIN3, COXFA4, H4C1, EXOSC1, SHISA6, PPP1CB, PDZD11, ROCK2,
SYT5, CTSB, SLC5A11, TSPAN12, YPEL1, TMEM126B, ZDHHC11B, SERAC1, LAMTOR2, TEK, ZNF331, SYNE4, SCN4B, MRPL22, SSTR1, LPCAT3, SFI1, PCDHGA1, JADE3, RARS1, BRCC3, PECR, SLC16A10, CTAGE15, ENSG00000288671,
GK5, CDK5R2, PDE8B, DPYSL4, CFAP44, KEAP1, ZNF611, DHX36, CSMD3, ZDHHC22, ACO2, EFR3B, POLA2, ENSG00000268400, LOC128092252, SMIM13, RBM5, SEZ6, LY75, DCP1B, SLTM, COA5, TMEM278, KCNMA1, SLC25A16,
BAZ2B, ERCC5, LDB3, PTPN4, ANKRD49, XK, EIF4B, UNC5CL, ENSG00000256861, AMPH, NDRG2, FBXO43, PARD3B, TAF9B, NASP, IL17REL, VDAC3, ZNF461, MYH11, GFRA2, EID3, ENSG00000266997, RBIS, HAUS8, LRFN2,
LRRTM2, VAMP4, COCH, PTP4A3, DCHS2, TM2D3, TEX22, PRLR, H3C14, MDGA2, NR2E1, MRFAP1L1, SPATA4, CSMD1, WIPF3, SLC35D2, GAD1, HTATIP2, FXN, INKA1, ENSG00000125695, CDC14B, TNR, LINC02210-CRHR1, SDCBP,
ZNF792, ATG2B, LIN7A, FBXW9, KIAA0408, ENSG00000288564, LRRN3, HACD3, SAA2-SAA4, METTL25B, PDE1B, CP, ENSG00000283228, HIC1, PIEZO2, ZBED8, UBE2E2, THTPA, NGDN, SLBP, ABHD14A, PCK1, GPR137C, WDR76, ANO10,
SEC23A, GOLT1B, CACNA1C, CAMK2A, AGL, TCF7, DNAJC17, UNC80, CX3CR1, PDCD6-AHRR, SLITRK3, RAD50, ZNF569, OPA1, APCDD1L, RBM34, EMILIN3, NEGR1, SYT2, OLFML2B, GJB1, ECE2, TMEM43, C6orf120, USP6NL,
GPR156, TAF13, CHTOP, PRPH2, COL1A2, TMF1, DHRS13, ARMH3, SV2B, NALF1, HTR4, KLHL7, DUS4L-BCAP29, RTP5, OVCA2, APBB1, ARHGEF35, FAM219B, H3C15, PTPN21, ST8SIA3, GJD2, FNDC4, GPR22, ADAM22,
COA6, PCDHGA3, UTP20, KLHDC7A, ITM2B, KLLN, ECHDC2, RNF13, ADI1, FJX1, PADI2, NEDD4, CDC42EP5, ENSG00000285130, SUCLG1, DENND4C, TACR1, TPD52L2, GABRG3, ELOVL6, CCDC136, IFT81, STXBP6, RSL24D1, DXO,
PORCN, ENSG00000284946, PAAF1, PLEKHB1, LRRC4C, ALK, ELF2, GRIA1, NLGN4Y, SLITRK1, HTD2, PLPPR4, ENSG00000288710, NAV3, SLC37A3, OPRL1, MTPN, PRICKLE2, EIF4E, ENSG00000262660, BEND6, PRKCG, ATP5MF-PTCD1, APOO, SLC24A3,
ADGRF5, LRRC55, XKR8, STRADA, CSMD2, TLCD5, CAMKV, TIPARP, WTAP, GRIA2, MTO1, CPNE7, USP47, CPA1, RAB11FIP3, RPLP0, DUOX2, COL3A1, MCCC1, NMNAT2, RAPGEF4, FADD, FXYD6, DUS2, HECW1,
CRISPLD2, CYP4V2, PCDHGB4, ARFGAP3, ENSG00000284952, TCP11L2, NICN1, ADD3, ENSG00000288681, RHBDF1, CA12, AIG1, ADGRL3, LRRC45, RGPD3, PCDH8, CDH13, PCDHGC5, PACRG, CIRSR, SNCAIP, DTNA, MUC19, DCX, VEGFC,
COG3, EFCC1, RASGRF2, FH, NBEAL1, EXD2, UBE2D1, MPPED2, GPAT3, PSD2, ANK2, DLK2, PRSS1, CCT4, SLITRK2, ZFTRAF1, DOCK10, PINX1, EXOC3, ARHGEF9, FAM114A1, MXRA8, RGPD8, SYT14, LRRC73,
ARHGAP12, BRINP3, SLC16A9, LDLRAD4, CIAO3, SCIN, CSPG5, SRXN1, KBTBD11-OT1, HDX, LSM14A, FMN1, MPP7, FBXO34, NT5DC3, STARD13, TMX2-CTNND1, ZCRB1, ABCA10, DDX23, ENSG00000258465, MGAT4A, ENSG00000276302, AZI2, SPECC1L-ADORA2A,
CDK19, CELA2A, ZFP3, PLCXD3, YEATS4, NAIP, TAL1, AQP1, COBL, ABCG1, TM7SF3, NINL, PCDHA10, DNAJC8, HTRA1, EEIG2, SPACA9, CSTF2, CNTN3, ANKRD50, FOXQ1, SCN1A, ZNRF1, SUPT4H1, FILIP1,
GABRB1, ATP10D, ZNF629, SLC1A2, ENSG00000255439, COX7B, SHPK, MDFIC, GPATCH1, IFT88, NME3, TMEM132C, ENG, GET4, ENSG00000260537, ENSG00000258728, NEUROD6, ACSS1, SDC2, MACO1, RNF141, TP53BP2, PRPF6, CFH, CLDN5,
NFKBID, FAM131B, ROBO4, CAP1, TRPC5, GRM3, ENSG00000285816, KCNN3, RPH3A, ENSG00000277971, SELENOO, PLA2G12A, ELAVL3, ZNF483, CNOT7, MERTK, FBXO16, RAVER2, PPIC, RNF135, ADAMTS12, ATP8A2, ENSG00000250264, KCTD8, FN3K,
KIF3A, MYNN, LRRC4B, CRYZ, C9orf72, SHH, RBM39, STX7, UNC13B, SLC35B4, TUBGCP3, HDHD5, PKNOX1, AGPS, DCAF5, CNTNAP5, GABRG1, GANC, NAPRT, MAG, ELFN1, GLRB, DEPDC1B, STAM, EI24,
SEPHS2, CDC20, ENSG00000282034, MTM1, THSD7A, USP8, FIGNL1, SPAST, MESP1, VSTM2A, ADRA1B, EFEMP1, SLC25A30, LRP12, BDH2, LUC7L3, THBD, CCDC87, ERBB4, KDELR3, NACAD, GPRIN2, VWA5A, ZNF502, GNA14,
ADSS2, ENTREP2, NAA38, RBFA, PRKCB, EPHA7, SCUBE3, SLC4A3, PCDHGC3, MAP7, ZC3H11A, MFSD8, GPR31, SLC4A7, MPND, PCDHGB2, CHRNA2, CTRB2, USP3, NALCN, DDR2, NISCH, ENSG00000256500, PRMT7, TMEM131L,
KLF15, IRF2BP1, PEX2, ARHGEF40, JMJD7, RGR, GRHL1, MMP3, PPL, ENSG00000285238, FAT4, TMT1A, SLC6A7, TNC, NPPA, FAM114A2, ARPC1A, SNX10, MUC6, SCPEP1, TTR, DPY19L1, ZNF672, DACT1, ENSG00000257341,
ZNF585B, PCNA, TMTC4, ELOVL2, OBSCN, GPR6, RBM27-POU4F3, H3C11, ZBTB9, GUCY1A1, B3GALNT2, ASPSCR1, LGALS9, ULK2, TNNI1, GREB1, LONRF3, TMEM177, CLEC14A, TENM3, REEP6, PIK3R3, STYX, LANCL1, NETO1,
LIMS2, KCNF1, PELI2, MVD, CCDC71L, PPP2R3A, EFNA5, CSF1R, SYN1, CHEK1, RMI1, TMEM192, ENSG00000268173, LRRTM3, ENSG00000259522, NFASC, ARX, GTF2H4, SLC46A1, NTM, ZBTB44, ATRNL1, SPOCK1, OSTC, ALX4,
CYP7B1, PCDHA2, ENSG00000258830, GALNT1, MTMR9, P4HTM, TSPYL4, ZNF711, HOMEZ, SEMA6D, SSX2IP, OSBPL7, CSGALNACT2, FMC1-LUC7L2, EVA1C, ENSG00000272916, RIC8B, PHKA2, ATP2B3, SAV1, PALS2, ENSG00000258653, BMPR1B, BRSK1, INTS6,
ELOB, ACADSB, TMEM169, CGA, PPP1R3D, PSRC1, GDF11, ENSG00000273025, PLRG1, SORCS1, TUBE1, INSYN1, BCL6B, FBXO4, UGT8, VPS35L, LOC730098, DPY19L2, SP4, RCAN1, ROCK1, USP13, GEMIN6, AZGP1, RFTN1,
MALRD1, ADRA2A, ENSG00000289695, C1orf21, SLITRK4, DCDC2, STAB1, LAMA2, RABGGTA, SLC4A11, MBIP, ABI3BP, ENSG00000289700, HTR1E, LCA5L, PGGT1B, UBE2G2, CBR3, WNT7A, P2RY2, CHRM1, KLHL3, PHF24, VPS13C, EXT2,
LIX1L, ZNF141, RUVBL1, DCLK2, OGN, ENSG00000250424, EFHC2, NPHP4, ENSG00000249240, FAM13B, UQCC2, RALYL, SCML2, PSMB8, PSMA6, SENP6, PIERCE2, MASTL, CDIP1, CACNG8, PRELID3B, DCUN1D4, TRMT9B, STMN2, AMER2,
SORBS2, SIX2, KDR, SWT1, CD63, KCNJ9, CWF19L2, NTPCR, H4C3, SCN2A, DOP1B, ZNF669, SEPTIN3, KDM4A, SMIM14, SPTB, C1orf216, ZNF581, LHX6, ENSG00000283189, SERPINA12, DPP6, ENSG00000267261, S100B, CADPS2,
GRIA4, ENSG00000285982, TIMMDC1, NDUFA8, TMEM178A, ARPP21, SLC4A4, KCNT2, RABL3, AFF2, WDR75, KCNIP4, RGCC, MFSD11, PCCB, DNER, USP33, CARMIL3, NR2C1, PPP2R5E, KITLG, RASL11B, CSGALNACT1, SYT13, SGMS2,
PDHA1, LIX1, VPS54, EIF3K, TREX1, NPTX2, SDF2L1, GPRASP2, YY2, CENPH, PPAT, CYSLTR2, FNDC5, ENSG00000288721, KCNB2, SEC14L5, KHDRBS3, RAPGEFL1, ABCA1, COPB1, SHD, C4A, DNAJC18, ASTN2, CHGB,
NPY, RRM2B, ZNF396, ENSG00000283208, ATXN7, MYOM2, UNC5C, COPB2, GPRASP1, MAP3K15, ADGRL2, MRPS11, UCHL5, APOL1, ZNF385D, SEC22B, RILP, USP9Y, TUBD1, HS2ST1, AMACR, PSME1, ERC2, PRLHR, SNAP91,
KCNC2, ANGEL2, PRR15, KIF20B, SNX17, ABCA5, FAIM2, CACNB4, SPRED1, PTPRZ1, SLC30A1, NRAS, GDF5, ALG13, WDR27, LZTFL1, TRIP11, FKBP7, ALDH1L1, CHL1, PCP4L1, SYP, SLFNL1, KIF5A, ENSG00000286001,
TRPC1, DUSP11, CAND2, C5AR2, SPARC, SENP8, TTLL7, TIMM17A, TMEM106C, ZNF516, ST6GALNAC2, ANKDD1A, GLOD4, PCDH9, GNAL, IFT172, PYGO1, TEX10, ACOX1, GPRASP3, NBAS, PLEKHA4, KCNC3, DGKI, RTKN,
MRPL13, ALPL, NOS1, FUT8, FOXC2, ZNF664, TIGD5, ENSG00000260914, QRSL1, PCDHGA2, ZSCAN31, FYN, ENSG00000268361, DTX3, ENSG00000197991, SPTLC2, NNT, ENSG00000272410, RYR3, ROR1, A2M, RBP1, SAMD8, NSMCE3, HAUS7,
ENPP1, ADPGK, SALL1, ENSG00000290149, ENPP2, ACBD6, FKBP15, SGPP2, EFHD1, CRB2, ANKRD36B, CIROP, CLIP3, ZNF747, ZNF30, ENSG00000288674, MED12L, PRR5L, DPP10, GDAP1L1, PCDHGA5, SLC22A1, ARHGAP42, EXOC6, KIF11,
NOMO2, SLIT1, SNRPD2, CPLX2, SIGLEC5, ADAMTS14, NIPAL3, UBE2W, MRPL34, STK33, PPA1, AKAP8L, GRM1, FAM47E-STBD1, BRIX1, GRIN2A, APC, STK10, ST8SIA2, LY6E, CIAO2A, SGTB, SYS1-DBNDD2, FLT1, B4GALT6,
TRMT11, PMAIP1, MAGEL2, RPS10-NUDT3, UBE2QL1, ASPA, ACAT1, SPCS2, PDE9A, DISP3, SLC6A15, BEX2, FBXO25, CORO1B, SPG11, MYB, MAN2A1, TMEM107, DGKG, HOMER1, TMEM229B, ENSG00000259164, IL11RA, KCNA1, ACAD10,
CWF19L1, ZNF140, SIRT5, TMED9, CIAO1, AGK, HSPA13, TMEM132D, CXXC5, RUFY3, BUB1B-PAK6, OGFOD1, ZNF875, BOD1L1, EXOC3L1, TMEM254, UXS1, PRKCQ, NDST3, MINDY2, NR3C2, RASSF8, LOC128031833, KCNJ4, GPATCH11,
XPR1, NEFL, AMN1, KDM4C, NAA16, FSTL5, PEAR1, HMBOX1, KIAA1614, EBPL, SCGB1D2, EDEM3, IDE, ZNF770, ACKR1, OLFM2, RNF208, JAM3, TCAF1, HES1, TRPV2, ENSG00000258466, ENSG00000255330, BAALC, USP32,
PCDHGA11, CTNNA2, NRG3, PPM1H, TP53BP1, SLC17A5, PRPS1, RNF185, CLMP, DIS3, PLEKHG4B, TRPM3, ENSG00000264324, ENSG00000284461, CDKL5, MGMT, SHISA9, MRPS22, SLIT3, SAMHD1, ZNF775, TREM2, ENSG00000205236, PDIA6, SINHCAF,
MALSU1, MYL6B, PTCD2, FAM13C, MGP, SHC3, ISM1, GFRA1, BNC1, GLRA3, CELF5, KCTD16, RPGR, ENSG00000289517, JMJD4, CC2D1B, CLCN3, ST8SIA5, HAX1, CDH11, MAP4K3, ANTXR2, EPHX2, ARL3, UQCC1,
QPRT, SEL1L, RNF146, HCN2, NTAQ1, FAM111A, SERTM1, C19orf53, EML6, UBA2, EIF3F, LOXL4, DEF6, ZNF337, TDRD3, GLMN, ST13, EIF2AK4, CORO2A, LPCAT2, COL24A1, KIF18A, TSLIG2, GPR135, NOS2,
ANKFY1, ARMCX3, FPGT-TNNI3K, C2orf80, ENSG00000288695, SLC6A1, NGEF, FAAH, HMGCLL1, PPP1R7, HDAC3, GPX1, TIPRL, COX7C, CENPI, CROCC2, RASSF2, NEFM, SNX13, NLGN3, GPLD1, GOLGA5, MYO1B, GABBR2, MRPL41,
TARS2, OSER1, CHRNB2, PLXNA2, TAFA2, TRUB1, OPALIN, RAB6D, SPRYD3, PCDHA6, RFX4, GNG3, ENSG00000100101, PPA2, EBF1, SLC26A11, GGPS1, SCN3B, SRPX, ENSG00000283201, NSG1, DHX29, YPEL2, TEX30, SLC17A7,
EFHC1, STX17, PRPF18, ASB18, SLMAP, PEX13, CCNL1, POLR3K, PPP2R2B, SLC43A3, PPP1R3F, STAT4, PTPRT, LPGAT1, ZNF667, MMP24, SYNPO2L, CRIPT, USP46, ENSG00000288591, SCARA3, COL4A1, STYK1, LIG3, PPP3CB,
GAD2, CDH10, DGKH, TARS1, SLC16A6, ENSG00000285526, RPAP3, ECT2, GABRG2, SQOR, LINGO2, NUDT11, DTX3L, UFM1, NFE2L2, ASRGL1, TADA2A, LMO3, CEBPG, INHBB, ABCC8, ENSG00000289685, SLC20A1, DNAJC13, TENT2,
CCDC22, NSMCE1, GP5, AK5, MMRN1, C6orf62, PRMT1, SLC11A1, SENP3-EIF4A1, ANO4, PCDHGB6, EIF5A2, ZNF407, DPH5, ADGRB3, NCAPG2, RFC5, ELP2, GNAQ, SEMA5A, FAM163A, PEX16, SLC16A14, BDKRB2, TMEM59L,
JPH4, FLRT3, SLC60A1, CNOT10, GPC4, RABGAP1L, USP14, NTRK2, FBXL5, CATSPER3, NCOA7, NRAP, CNTNAP4, MX1, RASD1, PODN, NCAM1, ENSG00000284341, REPS2, RBM6, MYO5B, SEC24A, LYSET, MATR3, KCNK10,
UEVLD, ARHGAP8, WDR47, KCTD6, MOCS3, MTFP1, HEY2, CDKN2AIP, TMEM198, NDN, ACTR3, SLC5A8, ATL1, IRAG1, EEF1AKMT4-ECE2, LRRC7, B3GALT1, GPR19, CRTAC1, CRY1, CALCOCO1, GPNMB, FAM161B, ENSG00000259132, BEX1,
IPPK, IFT70A, ENSG00000285897, COL12A1, ENSG00000260729, IFT54, MECOM, STX16-NPEPL1, NUDT4B, DNAH1, CEP135, SRFBP1, NHEJ1, VLDLR, TST, CYBB, GPR63, DCN, MEIS2, CACNA2D3, MBOAT1, MAPK14, COPG2, VWC2, LAPTM5,
YIPF6, MDH1, HPS3, PPP6R2, CDK14, CORO2B, GMEB1, CEP170, MNAT1, FAAH2, AGTPBP1, RPL7L1, STX1B, HIBCH, NPTX1, DDX60L, ENSG00000244255, PRKD3, ERCC3, ZBTB43, ZNF510, LTBP1, IMPACT, WRN, ENSG00000289694,
FZD3, PHIP, CD9, CPEB3, CACNA2D1, KIF2A, NEIL2, KCNH1, PRSS2, IDH3G, THBS2, IAPP, PCDHA3, ARFGEF1, EPS15, KIF7, ACAP2, CNTN1, TBC1D2B, ZMAT3, ATP2B2, ATR, AKR1B1, TTC1, AFP,
DYNC1I2, GSPT2, SMU1, STRN, DOHH, NPIPB15, GRAMD2A, RABEPK, CAMTA1, CEP126, ARMCX4, RFX3, ENSG00000273217, HAS1, RAP2A, SLC27A3, MAP2K6, ENSG00000288841, FBXO38, BRINP2, KRCC1, GOLGA4, SLC19A3, TGFA, KCNT1,
SCAPER, KCNA3, PCDHA4, PLEKHO1, HEPACAM, PC, ATAD3C, GPATCH2, ABCC4, PCYOX1L, ACAT2, SGCB, PCDH17, RNF103, PTCHD1, ENSG00000261717, ZNF385B, UNC79, SLC29A4, KRAS, TMEM47, FANCF, ZNF606, NUDT5, ATAD5,
HACD2, BUB1, ZMYND11, ATP9B, GOLIM4, SLC2A11, RGS7, KY, KCNAB3, BMERB1, RCBTB2, MSRB3, HSDL2, ENSG00000284431, ENSG00000290230, HEATR5A, ZNF226, GABRA4, ZWILCH, MALT1, LRP1B, TMEM38A, HPS5, LARP7, RIMBP2,
KCNQ5, HEATR1, PFKP, FRRS1, SHMT2, MAP1LC3A, ENSG00000249773, RCAN3, UBE2V1, KLHL2, ARL8B, MCTP1, GMPR2, PPOX, LOC128031837, TRMT2B, MRAS, TRUB2, H3-4, SEMA5B, TEP1, XKR7, MAOA, NHSL2, ZNF134,
MSANTD2, TTLL1, ABTB3, SLC35A3, GRM7, GOPC, ABCD3, LRRN2, STK3, CXCL12, SAA1, NOM1, BCAS1, AHRR, DDX1, ACTR2, XXYLT1, RGPD6, ENSG00000286268, ABCB1, CIRBP, ENSG00000269403, COG4, KPNA5, EEF1AKMT2,
GAS7, RASAL1, CYFIP2, HDGFL3, CCDC3, KIF13A, TAF1, MYBL1, LILRA6, TGFBR2, ENSG00000285779, EPHA5, SCN5A, ECHS1, ZFP1, LRRFIP2, CDH18, HOOK1, NNAT, CSTF3, CLVS2, CEMIP, EXOC2, AGMAT, DCUN1D5,
PSMG3, VIPR1, SNAI2, YES1, HERPUD2, ARB2A, ENSG00000289758, BTBD8, FAM120C, CLIC4, ST8SIA4, C1QA, ATP1A4, ATG5, RSPO2, CLSTN2, DMXL1, CDC40, SAT1, RAPGEF3, ANKRD39, SEZ6L, ZNF326, KCNS1, UROD,
NEK4, BIRC2, MTMR7, SPG7, FOXRED2, PIK3CB, PPP2R2D, HNRNPUL2, HMCN1, TBCD, HS3ST2, KCNK12, DCLRE1B, SLC39A4, ENSG00000267618, NECAB1, DPP8, DNAJC30, EEA1, SSTR2, TMEM151A, INSM1, ENSG00000288711, BRINP1, BBS12,
SLC1A6, PRDM8, ZFP37, MOSPD1, PARP12, CCDC25, RBFOX3, NKAIN2, NSG2, GPR12, PCDHB14, LONRF1, PCDHGA4, PITRM1, APOA1, MIPEP, SGSM1, MCM9, NTHL1, PCDHGC4, KRT18, HS3ST5, RPS8, ASTN1, RIMS2,
RWDD4, ISG20, DCUN1D1, ACSL5, TPBGL, RALGAPA2, MYDGF, SERPINF1, KIAA1549L, LRIG1, STX8, TRAM1, PTPRB, CEP57L1, IREB2, DLGAP1, PFKFB2, ZNF382, ABCF2-H2BK1, LYPLA1, GTF2B, RXYLT1, SCRT2, SLAIN1, RAD51D,
GALNT11, SNX25, GSS, IGSF11, ZDHHC13, ARHGDIB, ITGB1BP2, MAPK6, TAF4B, CD55, ENSG00000261147, PARVA, C3AR1, SNAP23, ZNF821, IFNAR2-IL10RB, ENSG00000286239, GOLT1A, COPRS, SVIL, CMBL, CRYAB, NVL, ENSG00000285932, TMEM106A,
HACE1, MFSD1, FHIP1A, FKBP8, ZC3H11C, GNL3, PTGDS, UPF3A, DLG3, TMX1, SMCHD1, STX4, MPG, RNF103-CHMP3, SETBP1, IFT80, S100A10, SLC25A15, FUT9, ITPR1, ENOSF1, DNAJA4, EZH1, CDK5RAP1, ANAPC7,
ATP8A1, KDM5A, RNF152, ZSCAN12, EEF1G, ZBTB26, GPR21, RBAK, CDPF1, INSYN2A, HABP4, RPS20, AC132217.2, COL5A1, COL6A3, UBLCP1, DOK5, MYEF2, ENSG00000262526, GOT1L1, TM6SF1, TWSG1, ENSG00000288894, NDRG4, TIE1,
PER2, ENSG00000274944, SELENOF, ZNF555, NADSYN1, SRGAP3, ASIC4, C3orf70, GRM5, CLN5, ZMYM2, SLC16A4, TCTN2, PCYOX1, CEND1, ZBTB47, B3GAT1, TVP23A, UHRF1, CCDC85A, SVOP, MRPL39, WDR35, OSBP2, ENSG00000257767,
CNTN4, ENSG00000284989, FARS2, DNM1L, AQP4, ENSG00000285589, TRIM2, PRELP, AFAP1L1, SCP2, PRR19, DDX50, KDM7A, C11orf87, TBCEL, FAM124A, MILR1, PCDHGA10, WDPCP, FAM107A, PIBF1, VAV3, EPHA6, FZD2, GNB4,
AHI1, SPG21, GPBP1, NIBAN1, DEXI, TUG1, LIN54, ST6GAL1, PAIP2, POMZP3, CGREF1, CDH5, SDHAF4, MIA2, RASGRF1, BYSL, DENND6A, SNX7, GLIS3, EFCAB7, NDUFA10, CFAP221, STOM, CNTN2, PRXL2A,
ENSG00000290318, RIT1, PCMTD1, ARPC1B, BCL2L2-PABPN1, RPS6KA1, NRBF2, PREX2, RPP25L, CDC42EP2, SCYL3, MEMO1, SLC10A4, PLCL1, GALNT13, MRPS5, ENSG00000285839, MPDZ, GABRB2, TEDC1, SLC25A24, TMEM35A, TMEM130, STYXL2, CDHR1,
PLEKHH1, ATRAID, MAB21L1, ARVCF, RIMKLA, ENSG00000257065, VPS16, LYRM9, PRR9, POMGNT2, RAD51AP1, G2E3, PCDH19, TMEM276-ZFTRAF1, CEBPD, TMEM150A, TTC21B, CLASP2, UPP1, PDIA2, ADAP2, PIGY, IGSF21, ELOVL7, FAM78A,
SAA4, DCC, MAPKAPK5, ZSCAN21, SPATA2L, RSPH6A, CFB, CMKLR2, PTPRN2, CCDC86, SSBP2, PRMT8, ENSG00000260170, ZNF506, CD24, CYP2U1, ZBTB17, ZC3H7A, ENSG00000285854, GRIK3, RHPN1, CD46, TRAF3IP2, FGB, ALG9,
ADA, MSANTD3, NDUFS4, PDLIM4, RPL37, DCLK1, TSPAN4, ENSG00000203546, SYNPR, NSUN7, RASD2, SLC2A13, RPS6KL1, ENSG00000286192, ENSG00000285827, NDST2, CTAGE6, CHST1, ZDHHC11, TFAM, CCNB2, ENSG00000288637, C16orf46, RGS4, SLC4A8,
F2R, FAXC, ZC3H8, BOK, CT83, RBM4B, GINS2, ARMC9, MAP1A, KIAA1755, TMEM266, SOX10, MAPK9, RPP30, ADAMTS9, GGT7, TRANK1, ARL6, CUL5, TENM2, CEP70, TCN2, TNFRSF19, LYPD1, LANCL3,
VAMP1, ESRRG, CALN1, GATB, GTF2E1, SLCO1A2, PKD2, GJD3, SLC33A1, EVI5, CARS1, SNX14, RALGPS1, ZNF175, ZBTB14, ISCA2, HTR1F, ZNF286A-TBC1D26, SYTL5, COPS4, ZXDA, CARTPT, GBE1, TMEM144, DES,
AP3B1, ICE2, NPR1, ENSG00000285382, SOCS6, TNNI3K, ZZZ3, MKRN2, ANOS1, TBC1D12, SNRNP27, ENSG00000288643, DOCK9, RAB5A, CAVIN2, PCDHA13, MAT1A, MMS19, PQBP1, LRRC14, HNRNPD, PDZD7, CELF4, MPL, ARSB,
IFT52, ZFYVE16, LCMT2, EIF2B4, GPR158, CALY, ENSG00000264187, MAP6, CAB39, FXYD1, SFRP1, RAB33B, FAT2, EDIL3, PTN, ITPR2, ARHGAP10, YIPF5, ESR1, MACROD2, USP44, SIL1, MUC1, RPE, CCDC88A,
CUL4A, SDK2, RBM17, SHPRH, ZKSCAN3, VAMP3, MARS2, CAMK2B, EFCAB14, SOX5, MMUT, TENM4, DENND1B, GPC2, PNP, PTEN, FNDC1, KIF4B, TIMP3, SLC2A4, DEAF1, IMP4, ALCAM, DTWD1, ICAM2,
LRCH2, ENSG00000262304, ARL4C, MRO, PM20D2, SGIP1, ENSG00000267228, LDB2, H2BC8, TERF1, PLPPR5, AURKA, RHOBTB3, MIMS1, ADAMTS15, INTS8, NRXN2, KLHL1, EGR3, NLRC4, MAP2K5, FAM89A, FRK, PPM1E, ENTPD4,
ACTR5, NCAM2, SMC5, PEX1, DNAAF9, COMTD1, GUCY1B1, ILDR2, SLC4A10, GCA, TCEAL9, RSC1A1, GARNL3, EPHB6, DBP, ADA2, CRYM, PARP14, ZBTB16, POU6F1, ENSG00000258790, CTAGE1, C1QL2, USP25, HERC3,
EDA, JUN, GSAP, ZNF841, CCL2, C9orf40, ADAM23, FAM184B, ENSG00000285542, PTH1R, SORCS2, CAPRIN2, SNRPN, TMEM200C, C11orf98, USO1, SIRT1, ENSG00000284820, SPTLC1, STX2, PTCD3, NDUFC2-KCTD14, SMNDC1, ARPIN-AP3S2, KCNN2,
SIX1, ENSG00000261832, NECTIN4, UBE2E1, EBF3, ENSG00000287856, PROX1, UGDH, STIMATE-MUSTN1, PFKM, DPP4, TMOD1, SAP30BP, H4C12, CD99, TRAFD1, MEF2A, CHSY3, ZMAT2, GABRD, RSPH3, PEX5, SOWAHB, CKM, HNRNPUL2-BSCL2,
BARD1, TUBGCP2, LAS1L, ACTA1, DIXDC1, TBC1D32, ENSG00000257921, LIN52, POSTN, ATP6V1G2-DDX39B, CPA2, UBA6, MPPED1, TTC9C, COL15A1, FGD6, ENSG00000285942, NRN1, RBM20, MARCHF7, GLI3, ZNF280D, ORC5, DGKB, ANKLE2,
DNM3, TBCE, ENSG00000258539, PRRG3, GHITM, ENSG00000285446, ARHGAP44, TSFM, PCDH20, OIP5, PHF21A, ENSG00000261732, RIC3, SVEP1, TRAF6, SERPINI1, NRIP1, GPR37L1, MAGED2, COL17A1, MYT1L, SLC38A3, CCDC137, NUP43, SYT11,
ENSG00000266076, CMSS1, PDLIM3, ITSN2, H2AC18, GRID1, TNFSF15, TBX1, DOP1A, CPNE6, HPCA, TNFSF13B, NBEA, OGFOD2, KCND3, GRB10, SHROOM2, CIP2A, PGAP4, PIGV, NAT14, UNC5D, PPARG, PTAFR, ARMCX1,
MST1R, PCDHB4, TUBGCP5, ABHD8, RNF223, UCP2, ZNF639, ADCY2, ETFBKMT, ZNF383, SAA2, P4HA1, RPA2, TF, PAPSS1, DESI2, XPC, TMEM132B, MTRFR, ATP8B1, KLHL13, CDKN1C, ENSG00000255508, HEXB, TNFRSF1B,
CLCN4, CLIP4, TMEM223, CAMK1G, ENY2, MROH7-TTC4, PLCB2, KDM5D, TFF1, MCF2L2, BLOC1S5, TENM1, RPA1, OPCML, AKTIP, ARL2-SNX15, BCAN, TRAF5, GTF3A, SLC4A1AP, PLEKHG1, RGPD5, FAM20A, SLC30A4, BOC,
CDKAL1, ASPM, MLLT3, LZTS1, DCAF17, FREM2, CCDC180, CCDC184, POU3F2, ENSG00000256950, CDCA7L, RELN, NCK1, CENPP, EOGT, APPBP2, SLC7A14, FAM181B, TTC3, ENSG00000283765, SLC2A10, PCDHAC1, SYT16, EPB41L5, SERTAD4,
MYCBP, RIN2, PDE5A, ABCB6, MAP2, RNF180, SATB1, TRHDE, ENSG00000267303, GALNT16, FOXG1, TBX2, CINP, NCAN, SLC6A13, SEPHS1, CGNL1, FBLN1, NBPF9, SLC8A1, COL21A1, ENSG00000268083, RCAN2, CADM2, EPHB1,
ASS1, CHGA, FPR1, ZNF558, LENG9, PEX5L, MAN1A2, PCF11, LRFN5, FRRS1L, TPPP3, PHKG2, SULT4A1, IKBKG, LYST, HELQ, VEGFA, LMNB1, RPS6KA6, CCAR1, SPAG9, NOMO1, RAB40A, RNF175, TRIT1,
CEP295, TRA2A, CHN1, INPP5A, ZNF765, COMMD3-BMI1, PTPRM, SMOC2, ZPR1, THY1, RGS7BP, PCDHA8, COX18, MAGT1, CACNA1A, SH3KBP1, SLC25A4, RSPRY1, PCDHA12, BGN, CHST8, CMTM6, FIG4, DNAJB6, INTS6L,
CELF3, DENND4A, FAM169A, USP21, ABLIM2, ATOX1, PGBD1, HYLS1, KCNH8, PECAM1, PSMA5, CPEB2, HACL2, RTN1, ITGB8, ETS1, KCNK2, SACK1B, NUP107, ZEB2, HP1BP3, PLSCR1, ZFX, ASMTL, PHTF2,
SNTG1, CTRB1, THOC6, WDR43, XYLB, CCKBR, ENSG00000284057, SNN, ACTC1, DOCK4, LOC127903862, RNF144A, XYLT1, SEC11C, SLC18B1, ENSG00000289791, PREP, HNRNPH2, ITGA10, TUBA1A, FAM135A, TICAM2, C3, ERMN, NDUFAB1,
KRTAP16-1, AK3, KNL1, CDH7, RPS27A, PCDHGA9, PTPRR, MFAP3L, KATNAL1, ANKS1B, MYO15B, BIN3, BCKDHB, CBLN1, RTN4RL1, CADPS, MRPL12, OXCT1, POLR3E, ARHGAP20, GJA4, DERPC, MAGEF1, NTRK3, STOML1,
ISOC1, RAB3C, BLOC1S5-TXNDC5, SPRY3, GPM6A, ENSG00000255872, ITIH5, SLC35F3, MAP3K20, CDC14A, BICC1, POLR1E, LSM11, LRCH1, ZFHX2, ETFB, MAPDA, KARS1, STAG1, PLEKHA3, ENSG00000285708, PNMA8C, RUNX2, RTRAF, LOC128092248,
ZNF528, COG7, HUNK, EPM2A, TXNL4A, SYT6, LDHA, PPP2R3B, PLCB4, ENSG00000259529, GALNT7, MTA3, PHYHIP, SEC31B, PRKAG2, CENPS, BIVM, CDK5RAP3, CNR1, PEG3, LAMA4, PCDHGB1, ANK3, NUP35, HCFC2,
RAB6B, GSTP1, RNF7, ZNF267, LAP3, ELMO1, TTN, FGF1, TIGD1, CLPX, ZNF443, SH3D19, ACSL1, FRYL, TM9SF3, RELT, RAB9B, SLC49A4, PET117, PPM1L, ACTL6B, PCDHA5, PLPPR1, CCDC18, LRRC8D,
PMP2, DLGAP2, CCT8, MRPL2, CRACD, SLC25A40, ZRANB1, USP38, SLC24A2, PSMC3IP, C4B, LRP2, PCDHAC2, PIK3IP1, PYURF, ERP29, ADGRV1, FBLN7, ARFIP1, CALB2, CHUK, TPP2, CD93, MSTO1, CDYL2,
TMEM88, ENSG00000261459, FHL1, SS18L1, BRCA2, RAB3GAP2, NLGN4X, RIPK2, LIPG, GABRA1, ZFP2, H4C14, CENPK, ENGASE, FEZ1, REC8, DKK3, PRIM1, IFT70B, CTRC, SLA, MFSD2B, DLC1, GPR68, TAPT1,
B3GALT2, CYP4F22, RAB3IP, DGKE, ABHD16A, CRIP3, EPB41L3, PCDHGA7, MUC20, FGF14, ARHGAP24, SLC7A10, HTR1A, AP2A2, IDH2, ENSG00000283321, PCDHA7, DOCK3, PAMR1, ABLIM1, ZNF780B, KIF21A, CACNB1, CADM3, COX15,
CNKSR3, SECISBP2, PSMD9, RAB18, DYNC1LI2, BCKDHA, PLEKHA5, MYRIP, MID2, NFKBIZ, LMCD1, PWP1, RUNX1T1, CTNND2, XIRP1, SNX29, RHOU, CACHD1, PLA2G4B, SUSD1, ZMYM1, DDN, GZF1, IL1RN, PCDHA11,
DLGAP3, PTPRO, EXTL1, POP5, MAPK10, SHISA4, VAT1L, OXTR, PTPMT1, CCDC92B, SNX4, TRERF1, TBC1D7, ENSG00000285505, RTKN2, ADAMTS4, SERPINB6, RANBP6, PAQR8, SAP130, ZNF302, SAMD9, NKX6-3, PNLIPRP1, SCRG1,
SLC26A2, HAUS4, WASHC1, MYADML2, GPR155, CBR1, ARHGEF12, LRRC8B, CHCHD6, GNAZ, MRPS30, MRPS17, SRSF11, FLRT1, PPFIA2, TXNDC11, LRMDA, NCKAP5, SGMS1, PRR3, SUSD4, PIGK, MTNR1A, FKBP1C, PRRX1,
KICS2, TMEM108, KCNJ6, GINM1, XPNPEP3, ASCL1, FANK1, FANCI, ENSG00000269242, TMEM65, HOXA4, CIB1, COL7A1, LFNG, SNX21, MVB12B, DNAJC10, QPCT, TSPOAP1, SREK1IP1, STAMBPL1, FRMD3, PCDHGB3, ADH5, HAPLN4,
CNKSR2, HNRNPM, ASXL3, UGT1A4, RYR2, DHRS12, ARHGAP21, HTR2A, EGLN1, INPP5F, PCSK5, H3C13, ENSG00000287694, PNRC2, ASCL3, ASF1A, PLXNA4, EXOC1, AGTR1, TFAP2E, PDXP, BCL2, ALG2, ISLR, LCORL,
MPC2, ENSG00000251357, VPS8, FMN2, PI15, ZSCAN26, ENSG00000273154, SLC35A5, TGIF2-RAB5IF, MCU, CLINT1, ENSG00000214265, MYLIP, SUPT3H, FAM163B, MACIR, SPIDR, GUCA1B, PROKR2, ENSG00000289697, MCHR2, ZBTB12, RAD54L, NOVA1, C21orf91,
ENSG00000290315, KCNA4, PNMA8A, HSF4, MTFR1L, PDRG1, MED20, NUP62CL, ARG2, NYAP2, PDE7B, ZNF10, LARP1B, GNB5, GBP3, OLFM3, CASR, ASPN, CD34, PRRC2B, UTP18, PGM2, HEATR3, ENSG00000270149, MAGI2,
TTC13, ATP7B, CFAP263, GPSM2, CEP78, UFSP2, MEGF10, SLC2A12, ZFYVE21, PLEKHM3, FOXF2, CD86, PIH1D1, DLG2, IRAK4, AFAP1L2, NRXN3, PTPN5, ACSF2, VWF, ARID4A, AMH, NUP54, CYRIA, ARLN,
MFSD6, RAPGEF6, FNBP1L, WWOX, CRHR1, UBR2, DSN1, AGT, FKBP1B, HADH, TCEA1, ENSG00000288725, ABCC9, SHB, PTGR3, CUL3, ENSG00000288698, ASAP3, CMTM4, GSTCD, C17orf100, GRIA3, STAM2, MAS1, NRCAM,
IPMK, TNNT2, OGDHL, TRAPPC11, GAB1, FAT3, NLGN1, SETMAR, LNX2, GTF2A1, SAP18, LY75-CD302, ACTN2, PTPRN, GLRX3, ENTPD7, ORC3, DSG2, ARL5A, RGS19, ITFG1, EPHA3, ADCY5, FBXW11, NOTCH4,
ADAP1, TAGLN3, CCDC33, TM7SF2, TRIM67, ENSG00000285253, FGF5, CELF6, ITM2A, SDCCAG8, ECI1, ABCB10, TTC39B, TMEM87B, LY6K, CRYBG3, RGL1, MTHFD1, SIGLEC9, FEN1, NSUN2, H4C15, KRI1, PIGA, DOCK11,
IL1RAPL1, WDR17, NEIL3, OPRD1, ATF3, ZNF77, SKP1, TIA1, AIFM1, ITGA7, RMND5B, LMO2, FANCD2, ITGA2B, YIPF4, ENSG00000228144, RAB14, TMEM182, PRAM1, SLC41A2, ZNRF2, PREX1, GYG2, LIMCH1, DARS1,
MAGEE1, CCDC110, ANKRD24, COQ5, SCRT1, ENSG00000283782, ZNF536, SEPTIN10, TANGO6, PDZD4, HS3ST4, SLC46A2, ANKRD34A, MRPL53, BTAF1, NXPH1, FSTL4, SMG1, TMEM14A, RELCH, FRMD4A, GAP43, SUGP1, SMIM12, AKAP9,
PTK6, TRIL, TRAPPC8, TTC4, MAK, CLDN25, C3orf80, ENSG00000281593, CD37, MAP6D1, LOC122526780, EXOSC2, TEX14, PCDHA1, SLC9B2, TSPAN13, ENSG00000267699, CPNE3, RPIA, THBS3, NOL4, ANKRD34C, CENPL, ANGPTL2, TMSB4X,
SUPT20H, IGLON5, FCRLB, ADGRA1, ADAM10, FAM174C, H4C13, CNRIP1, USP4, LRP4, ADAMTS1, PPP4R4, SLC8A2, RBBP9, TRAM1L1, SIKE1, SYBU, MLLT11, FARP1, TMEM219, PAFAH1B3, PUS7, GPR37, CPEB1, SLX4IP,
OSGEPL1, MYBPC3, RET, ENSG00000289720, MYO9A, PCDHGA8, GAS1, PCOLCE, MTSS1, AKR1A1, INO80B-WBP1, MBNL3, IQCH, TTF1, CCHCR1, CUX2, PGR, NDFIP1, PPP1R9A, KPNA3, PCNT, SPRR1B, SCAI, FECH, GPR180,
RPS6KB1, SLC6A11, ZNF350, SLC25A32, INTS15, DCBLD1, NEMF, CCDC177, SLC39A12, PDK4, C1orf159, TMC4, NEURL1, SMIM7, STAC2, DUSP23, CCNYL1, NEFH, ATCAY, ERG, MAMDC2, IGF1, RASA2, RASA4, PCSK2,
ARPC3, SLC37A2, PCDHGA6, ENSG00000279073, RTL5, PCDH11Y, SMPX, PER3, ABTB1, COMMD2, HEXA, NUDCD2, GXYLT2, MGAT2, EML1, CYP20A1, APBA2, MKS1, ING1, GPR146, ZNF738, NIN, PRDX6, CD47, ENSG00000285245,
ZNF284, LYNX1, ABHD6, ST18, NAALADL1, ENSG00000267748, LRRC3B, HIRIP3, STARD4, CPSF3, GREM1, PMEL, CACNG3, ARHGAP11B, ANKHD1, SPATA7, TMEM151B, APEH, TSPAN7, HDAC9, PDXDC1, PLP1, CEP112, ISY1, ARMCX2,
SCRN3, SIVA1, TPTEP2-CSNK1E, H2AC19, APBB1IP, GATA4, DAGLB, HLTF, PRORP, SPART, PPP6R3, ENSG00000269179, PCSK1, IL20RB, ZNF184, CRHR2, CCSAP

Targets supported by HITS-CLIP, PAR-CLIP (4601):
AAAS, AAGAB, AAK1, AAR2, AARS1, AASDHPPT, AATF, ABAT, ABCA2, ABCA3, ABCB8, ABCB9, ABCC1, ABCC10, ABCC2, ABCC3, ABCD1, ABCF1, ABCF2, ABCG4, ABHD12, ABHD14A-ACY1, ABHD14B, ABHD17B, ABHD2,
ABHD4, ABI1, ABI2, ABL1, ABL2, ABLIM3, ABR, ABT1, ABTB2, ACACA, ACAD9, ACADVL, ACAP3, ACBD3, ACE, ACER2, ACER3, ACHE, ACLY, ACO1, ACP2, ACSS2, ACTB, ACTG1, ACTL6A,
ACTN1, ACTN4, ACTR10, ACTR1B, ACVR1, ACVR1B, ACVR1C, ACVR2A, ACVR2B, ADAM11, ADAM19, ADAMTS17, ADAR, ADARB1, ADAT1, ADAT3, ADCK2, ADCY1, ADCY3, ADCY6, ADCY9, ADD1, ADGRB1, ADGRB2, ADGRD1
